Term: kidney
Species: Rattus norvegicus
Database: TISSUES (Jensen lab), knowledge channel; confidence from 1 to 5
Description: 1: One of a pair of vertebrate organs situated in the body cavity near the spinal column that excrete waste products of metabolism, in humans are bean-shaped organs about 4 1/2 inches (11 1/2 centimeters) long lying behind the peritoneum in a mass of fatty tissue, and consist chiefly of nephrons by which urine is secreted, collected, and discharged into a main cavity whence it is conveyed by the ureter to the bladder. 2: Any of various excretory organs of invertebrate animals.
Identifier: BTO:0000671
Parent terms: is a excretory gland; is a viscus; part of urinary tract; part of urinary system
Child terms with annotated genes: nephron (1); renal cortex (5)
Aspect: BrendaTissueOBO

Genes annotated directly: confidence 4, UniProtKB-RC (529):
Aadat, Aarsd1, Aatf, Abat, Abcb8, Abcb9, Abhd14a, Abhd14b, Abtb1, Acat2l1, Acbd4, Ace, Acp5, Acsm3, Actg1, Actg1-2, Actr2, Acy1, Adh1c, Adm2, Adra2b, Agbl5, Agt, Agtr1a, Agtr1b,
Agtrap, Agxt2, Ajuba, Ak1, Ak4, Akr1a1, Akr1c2, Akr7a3, Aldh1b1, Alg14, Alpl, Angpt2, Angptl4, Ankzf1, Anpep, Anxa5, Apex1, Aqp1, Aqp2, Aqp3, Arcn1, Arhgap17, Arhgap24, Armcx1, Armcx6,
Arrdc1, Asah2, Asl, Aspa, Ass1, Atf6, Atg101, Atg12, Atp1a1, Atp2a3, Atp6ap2, Atp6v1b2, Aurkb, B3gnt7, Bckdk, Bdh1, Bhmt, Bhmt2, Bin3, Bkgd, Blvra, Borcs6, Brcc3, Bsnd, C18h18orf32,
C1h6orf120, Ca5b, Cacna1a, Cacna1d, Cacna1s, Calb1, Caprin1, Capzb, Cat, Ccdc47, Ccdc82, Ccdc91, Ccnc, Ccnd1, Ccne1, Cd24, Cd53, Cd82, Cdkl1, Cep63, Cercam, Cfap418, Chac2, Chdh, Chtop,
Ciao1, Cidec, Clcc1, Clcn3, Clcn5, Clcnka, Clcnkb, Cldn19, Clrn3, Cltrn, Cmbl, Cndp1, Cndp2, Cnnm2, Copg1, Cops3, Coq6, Coq9, Cox7b, Cpped1, Cpsf7, Crk, Crppa, Cryl1, Cryz,
Csad, Cttn, Cttn-2, Ctu2, Cyb5d2, Cybrd1, Cygb, Cyp24a1, Cyp27b1, Cyp2c23, Cyp2d2, Cyp2e1, Cyp4a2, Cyp4a8, Cyp51, Dab2, Dao, Dctd, Ddx21, Ddx59, Dek, Dhcr7, Dio1, Dmtf1, Dnajc14,
Dnase1, Dpp4, Dpp7, Dtnb, Dync2h1, Eepd1, Egfl7, Egln2, Eif4a3, Eif4h, Ell3, Emcn, Enpep, Enpp6, Etfa, Etfb, Fabp3, Fads2, Faf2, Fah, Fahd1, Fam107b, Fam110c, Fam151a, Fam220a,
Fars2, Firrm, Flcn, Flvcr2, Fmo3, Fmo4, Fuca2, Fut7, Fxr1, Fxyd2, G6pc1, G6pd, Gak, Galm, Gar1, Gatd3a, Gclc, Gclm, Gfra4, Ggt1, Gimap5, Gja4, Gjb1, Gjb2, Glod4,
Glud1, Glyat, Glyatl2, Golga7, Golph3l, Gpd1, Gpx3, Grb7, Grn, Gss, Gtf2f1, Gucy1b2, Gys1, Haao, Hacl1, Hao2, Hcn2, Hdhd2, Hexb, Hmgb1-2, Hmgn3, Hnf1b, Hnmt, Hnrnpa3, Hnrnpd,
Hoxb7, Hpd, Hsd11b1, Hsd11b2, Hsd17b11, Hspa14, Hspd1, Idh2, Idh3b, Igfbp1, Igsf11, Il33, Il4r, Ints11, Isy1, Kansl2, Kat5, Kcne1, Kcnj1, Kcnj13, Kcns3, Kdelr2, Kdf1, Khk, Klk1c10,
Kyat1, Kynu, Ldaf1, Lef1, Lhpp, LOC100910178, LOC100911841, Lpl, Lrpap1, Lrrc8d, Lrrn1, Lypd1, Lyrm7, Lztfl1, Mafg, Mal, Map4, Mapkapk3, Marchf3, Mavs, Mccc2, Mep1a, Mgat2, Mgat5, MGC94199-2,
Miox, Mmadhc, Mme, Mocs2, Mrps31, Mrrf, Msra, Mtfmt, Mtm1, Mtmr3, Mturn, Mup4l1, Myo1d, Myzap, Naglt1, Nap1l4, Nat1, Ndrg1, Ndrg3, Ndufaf7, Ndufs1, Nfe2, Nid2, Nit1, Nlrp6,
Nmrk1, Nostrin, Nphs1, Nphs2, Nqo2, Nrp1, Nuak2, Nucks1, Nudt5, Nup35, Nutf2, Nxph4, Oat, Ogdh, Olfml1, Orai3, Pabir1, Pafah1b2, Palm2akap2, Parp1, Pars2, Patl1, Pax8, Pbld1, Pc,
Pcdha4, Pck1, Pcyox1, Pcyt1a, Pdhb, Pdrg1, Pdzk1, Pef1, Pgpep1, Phf23, Pianp, Pigs, Pitpnm1, Pkn3, Plau, Plekhf1, Pllp, Plod3, Pls3, Pnpo, Pnrc2, Pole3, Pole3-ps3, Ppid, Ppm1a,
Ppp1ca, Ppp1r1a, Ppp1r1b, Ppp1r36, Ppp2cb, Ppp2r5b, Prdx3, Preb, Prmt1, Prpf4b, Prss23, Prss8, Psen2, Psma3, Ptbp3, Pter, Ptpra, Pxk, Pxn, Pxylp1, Pyroxd1, Pyroxd2, Rab19, Rab3d, Rab5c,
Rap1a, Raver1, Rbm47, Rbm4b, Rdh16, Ren, Rgn, Rhbg, Rida, Rilpl2, Rnaseh2b, Rnf13, Rpa2, Rpl17-2, Rps3, Rrp8, S100a1, Scly, Scnn1b, Scoc, Scp2, Scrn1, Scrn2, Scyl1, Sec31a,
Serbp1, Set, Sh2b1, Sirt5, Slc12a9, Slc16a13, Slc16a7, Slc22a1, Slc22a12, Slc22a13, Slc22a18, Slc22a2, Slc22a5, Slc22a6, Slc22a8, Slc23a1, Slc25a1, Slc2a5, Slc30a1, Slc31a1, Slc34a1, Slc35a3, Slc38a3, Slc38a7, Slc39a7,
Slc3a1, Slc44a3, Slc44a4, Slc47a1, Slc4a1, Slc4a9, Slc52a2, Slc5a1, Slc5a6, Slc7a13, Slc7a7, Slc7a9, Slc8b1, Slco1a8, Slfn9, Smpdl3a, Snx17, Spp1, Sptan1, Sqle, Srp54a, Srsf6, St13, St3gal5, St6gal1,
Stat3, Stxbp5, Sugp1, Sult1c2, Sult1c2-2, Tab2, Tarbp2, Tars2, Tbrg1, Tceal8, Tff3, Tgfb1, Thap4, Thnsl2, Thoc6, Thrap3, Thtpa, Timm21, Timmdc1, Tm9sf1, Tm9sf2, Tmem106b, Tmem109, Tmem135, Tmem168,
Tmem174, Tmem178a, Tmem18, Tmem183a, Tmem214, Tmem248, Tmem252, Tmem38b, Tmem39b, Tmem98, Tmlhe, Tmub2, Tnfrsf1a, Tomm20, Tor1aip1, Tor2a, Tpcn1, Traf6, Trim35, Trpv2, Trpv4, Trpv5, Tsnax, Tspan1, Tst,
Ttc17, Ttc36, Tuba1a, Tuba1b, Twf1, Txnrd1, Ubl4a, Umod, Upb1, Uqcrc1, Vcan, Vdr, Vegfb, Vps26a, Vps33b, Vps35l, Vstm5, Vwa1, Xab2, Yipf4, Zc3h15, Zdhhc12, Zfand2a, Zfand5, Zfand6,
Zfp143, Zfp18, Zfp354a, Zhx3

Further genes annotated to more specific terms (4):
Cubn, Septin9, Slc13a1, Slc4a4
